Organism: Pseudomonas aeruginosa PAO1
Source: Gene Ontology annotations
Aspect: molecular function
Evidence codes: IEA electronic annotation

Genes annotated directly (1):
- trmU (tRNA-specific 2-thiouridylase MnmA): enables, IEA

GO term: tRNA-uridine 2-sulfurtransferase activity
Catalysis of the reaction: AH2 + ATP + S-sulfanyl-L-cysteinyl-[protein] + uridine(34) in tRNA = 2-thiouridine(34) in tRNA + A + AMP + diphosphate + H+ + L-cysteinyl-[protein].
Identifier: GO:0103016
Parent terms: is a sulfurtransferase activity; is a catalytic activity, acting on a tRNA
